Compound: trazodone
Species: Homo sapiens
Database: DSigDB
Evidence: approved drug, PubChem bioassay activity

Targets (13):
- ADRA1D (adrenoceptor alpha 1D): IC50 0.265 uM
- ADRA2A (adrenoceptor alpha 2A): IC50 0.909 uM
- ADRA2B (adrenoceptor alpha 2B): IC50 0.389 uM
- ADRA2C (adrenoceptor alpha 2C): IC50 1.942 uM
- DRD1 (dopamine receptor D1): Potency 11.2202 uM
- DRD3 (dopamine receptor D3): IC50 3.743 uM
- HRH1 (histamine receptor H1): IC50 0.361 uM
- HTR2A (5-hydroxytryptamine receptor 2A): IC50 0.02 uM
- HTR2B (5-hydroxytryptamine receptor 2B): IC50 0.107 uM
- HTR2C (5-hydroxytryptamine receptor 2C): IC50 0.091 uM
- KAT2A (lysine acetyltransferase 2A): Potency 11.2202 uM
- SIGMAR1 (sigma receptor chaperone 1): IC50 2.203 uM
- SLC6A4 (solute carrier family 6 member 4): IC50 0.192 uM
